# Cerebellar degeneration

Organism: Homo sapiens
Source: Enrichr library Rare Diseases AutoRIF ARCHS4 Predictions
Set type: genes associated with a disease
Resource: https://amp.pharm.mssm.edu/geneshot/

Genes (200):
ABCA2, ABCD1, ABHD12, ABR, ACP2, ACP5, AGAP3, AGPAT3, ALDH4A1, ALDOC, AMPD3, ANAPC2, AP1B1, AP3D1, APLP2, APOC1, ARF3, ARHGEF10L, ARHGEF11, ARHGEF2, ARL8A, ATN1, ATP2B2, ATP6V0C, ATRN,
ATXN7L3, BCL2L2, C1QA, C1QC, CA8, CAMKK2, CAMTA2, CAPG, CARM1, CD14, CD163, CD68, CD81, CDC42BPB, CEBPB, CENPB, CHMP4B, CIC, CLCN7, CLIP2, CLPTM1, CLSTN3, CLUH, CREG1, CSF1R,
CTSA, CTSB, CTSD, CTSL, CTSZ, CYFIP1, CYP27A1, DAGLA, DNAJB2, DNAJC5, DNM2, DOT1L, EMILIN2, EPB41L3, EPHX1, FAIM2, FAM20C, FCGRT, FOLR2, FTL, FURIN, GAA, GABBR1, GABRA1, GABRG2,
GAK, GAS7, GLUD1, GM2A, GNG13, GPRC5B, GRINA, GRN, ICAM1, IFI30, IGSF8, INF2, INPP5A, ITPK1, ITPR1, KCNC3, KIAA0930, LAMP1, LGMN, LHFPL2, LILRB4, LRP1, LYNX1, MAFG, MAN2B1,
MAPKAPK2, METRNL, MGAT1, MINK1, MMP19, MMP9, MTSS2, MYO9B, NACC1, NACC2, NAGLU, NCOR2, NCS1, NDRG2, NFE2L1, NINJ1, NOP9, NPL, NR1H3, NUCB1, OGFR, OSGIN1, PC, PCP4, PDE4A,
PDXK, PFKFB3, PHRF1, PI4K2A, PI4KA, PIP5K1C, PKD2L1, PLAUR, PLD3, PLEKHM2, PLEKHO2, PLXND1, PNPLA6, PPARD, PPP1R12C, PPP3R1, PPP6R2, PSAP, PTPA, PVALB, RAB20, RAB35, RAB5C, RAB7B, RALGDS,
RAPGEF1, RASSF4, REXO1, RNASE1, RP11-295K3.1, RPTOR, SBF1, SCAF1, SDF4, SEMA6B, SIGLEC1, SIRPA, SLC15A3, SLC66A2, SLCO2B1, SMG5, SPHK1, SPTAN1, SRC, STAB1, SUPT6H, TAOK2, TBC1D9B, TEF, TFE3,
TICAM1, TJP2, TMBIM1, TMEM127, TMEM63B, TNIP1, TOLLIP, TOM1, TPCN1, TREM2, TRIP10, TRPM2, TSPAN4, TTYH3, UPF1, USF2, VAC14, VSIG4, WASHC2A, WBP2, WDR81, YWHAH, ZC3H7B, ZDHHC5, ZFYVE28
